microRNA set: AGGUAGU
Species: Homo sapiens
Database: miEAA, miRBase Seed family mature

microRNAs (2):
- hsa-miR-196a-5p
- hsa-miR-196b-5p
